Kdm1a (lysine (K)-specific demethylase 1A) (part 3 of 5)
Mus musculus, TFLink, small- and large-scale evidence

Targets, continued:
Ift43, Ift46, Ift52, Ift54, Ift56, Ift57, Ift70a1, Ift70a2, Ift70b, Ift74, Ift80, Ift81, Ift88, Iftap, Igbp1, Igbp1b, Igdcc3, Igf1, Igf1r, Igf2, Igf2bp1, Igf2bp2, Igf2bp3, Igf2r, Igfals,
Igfbp2, Igfbp3, Igfbp4, Igfbp5, Igfbp6, Igfbp7, Ighj1, Ighj2, Ighmbp2, Ighv1-13, Ighv1-67, Ighv1-69, Ighv1-74, Ighv10-1, Ighv10-3, Igkc, Igsf10, Igsf11, Igsf21, Igsf3, Igsf5, Igsf8, Igsf9, Igsf9b, Igtp,
Iigp1, Ik, Ikbip, Ikbkb, Ikbke, Ikbkg, Ikzf2, Ikzf3, Ikzf4, Ikzf5, Il10ra, Il10rb, Il11ra1, Il12a, Il12b, Il12rb2, Il13, Il13ra2, Il15ra, Il16, Il17b, Il17d, Il17ra, Il17rb, Il17rc,
Il17rd, Il17re, Il18r1, Il18rap, Il19, Il1r1, Il1r2, Il1rap, Il1rapl1, Il1rl1, Il1rl2, Il2, Il20ra, Il20rb, Il21r, Il23a, Il24, Il27ra, Il2ra, Il2rb, Il2rg, Il31, Il33, Il34, Il3ra,
Il4, Il4i1, Il4ra, Il5, Il6, Il6ra, Il6st, Il7, Il7r, Il9r, Ildr1, Ildr2, Ilf2, Ilf3, Ilk, Ilkap, Ilrun, Immp1l, Immp2l, Immt, Imp3, Imp4, Impa1, Impa2, Impact,
Impdh1, Impdh2, Inafm1, Inafm2, Inava, Inca1, Incenp, Inf2, Ing1, Ing2, Ing3, Ing4, Ing5, Inha, Inhba, Inhbb, Inhca, Inip, Inka1, Inka2, Ino80, Ino80b, Ino80c, Ino80d, Ino80e,
Inpp1, Inpp4a, Inpp4b, Inpp5a, Inpp5b, Inpp5d, Inpp5e, Inpp5f, Inpp5j, Inpp5k, Inppl1, Ins2, Insc, Insig1, Insig2, Insl3, Insl5, Insl6, Insm1, Insr, Insyn1, Ints1, Ints10, Ints11, Ints12,
Ints13, Ints14, Ints2, Ints3, Ints4, Ints5, Ints6, Ints6l, Ints7, Ints8, Ints9, Intu, Invs, Ip6k1, Ip6k2, Ipcef1, Ipmk, Ipo11, Ipo13, Ipo4, Ipo5, Ipo7, Ipo8, Ipo9, Ipp,
Ippk, Iqank1, Iqcb1, Iqcc, Iqce, Iqcf4, Iqcg, Iqch, Iqck, Iqgap1, Iqgap2, Iqgap3, Iqsec1, Iqsec2, Iqub, Irag1, Irag2, Irak1, Irak1bp1, Irak2, Irak3, Irak4, Ireb2, Irf1, Irf2,
Irf2bp1, Irf2bp2, Irf2bpl, Irf3, Irf4, Irf5, Irf6, Irf7, Irf8, Irf9, Irgm1, Irgm2, Irgq, Irs1, Irs2, Irx2, Irx3, Irx4, Irx5, Isca1, Isca2, Iscu, Isg15, Isg20, Isg20l2,
Isl1, Isl2, Islr, Islr2, Ism1, Ism2, Isoc1, Isoc2a, Isoc2b, Ist1, Isx, Isy1, Isyna1, Itch, Itfg1, Itfg2, Itga1, Itga10, Itga11, Itga2, Itga2b, Itga3, Itga4, Itga5, Itga6,
Itga7, Itga8, Itga9, Itgad, Itgae, Itgal, Itgam, Itgav, Itgax, Itgb1, Itgb1bp1, Itgb2, Itgb3, Itgb3bp, Itgb4, Itgb5, Itgb6, Itgb7, Itgb8, Itgbl1, Itih1, Itih5, Itk, Itm2a, Itm2b,
Itm2c, Itpa, Itpk1, Itpka, Itpkb, Itpkc, Itpr1, Itpr2, Itpr3, Itprid2, Itprip, Itpripl1, Itpripl2, Itsn1, Itsn2, Ivd, Ivns1abp, Iws1, Izumo1, Izumo1r, Izumo4, Jade1, Jade2, Jade3, Jag1,
Jag2, Jagn1, Jak1, Jak2, Jak3, Jakmip1, Jakmip2, Jakmip3, Jam2, Jam3, Jaml, Jarid2, Jazf1, Jcad, Jdp2, Jhy, Jkamp, Jmjd1c, Jmjd4, Jmjd6, Jmjd7, Jmjd8, Jmy, Josd1, Josd2,
Jph1, Jph2, Jph3, Jph4, Jpt1, Jpt2, Jrk, Jrkl, Jsrp1, Jtb, Jun, Junb, Jup, Kalrn, Kank2, Kank3, Kank4, Kansl1, Kansl1l, Kansl2, Kansl3, Kantr, Kars1, Kash5, Kat14,
Kat2a, Kat2b, Kat5, Kat6a, Kat6b, Kat7, Kat8, Katna1, Katnal1, Katnb1, Katnbl1, Katnip, Kazald1, Kazn, Kbtbd11, Kbtbd12, Kbtbd13, Kbtbd2, Kbtbd3, Kbtbd4, Kbtbd6, Kbtbd7, Kbtbd8, Kcmf1, Kcna1,
Kcna2, Kcna3, Kcna4, Kcna6, Kcna7, Kcnab1, Kcnab2, Kcnab3, Kcnb1, Kcnb2, Kcnc1, Kcnc2, Kcnc3, Kcnc4, Kcnd1, Kcnd2, Kcnd3, Kcne2, Kcne3, Kcng1, Kcng2, Kcng3, Kcnh1, Kcnh2, Kcnh3,
Kcnh6, Kcnh8, Kcnip2, Kcnip3, Kcnip4, Kcnj10, Kcnj11, Kcnj12, Kcnj2, Kcnj4, Kcnj6, Kcnj8, Kcnk10, Kcnk12, Kcnk13, Kcnk15, Kcnk2, Kcnk3, Kcnk5, Kcnk6, Kcnk9, Kcnma1, Kcnmb4, Kcnn1, Kcnn2,
Kcnn4, Kcnq1, Kcnq2, Kcnq3, Kcnq4, Kcnq5, Kcns2, Kcns3, Kcnt1, Kcnt2, Kcnu1, Kcnv1, Kcp, Kctd1, Kctd10, Kctd11, Kctd12, Kctd12b, Kctd13, Kctd14, Kctd15, Kctd17, Kctd18, Kctd19, Kctd2,
Kctd20, Kctd21, Kctd3, Kctd4, Kctd5, Kctd6, Kctd7, Kctd9, Kdelr1, Kdelr2, Kdelr3, Kdg4, Kdm1a, Kdm1b, Kdm2b, Kdm3a, Kdm3b, Kdm4a, Kdm4b, Kdm4c, Kdm4d, Kdm5a, Kdm5b, Kdm5c, Kdm5d,
Kdm6a, Kdm6b, Kdm7a, Kdm8, Kdr, Kdsr, Keap1, Khdc1a, Khdc4, Khdrbs1, Khdrbs2, Khk, Khnyn, Khsrp, Kiaa0100, Kiaa0895, Kiaa1522, Kidins220, Kif11, Kif13a, Kif13b, Kif14, Kif15, Kif16b, Kif17,
Kif18a, Kif18b, Kif19a, Kif1a, Kif1b, Kif1c, Kif20a, Kif20b, Kif21b, Kif22, Kif23, Kif24, Kif26a, Kif26b, Kif2a, Kif2c, Kif3a, Kif3b, Kif3c, Kif5b, Kif5c, Kif6, Kif7, Kif9, Kifap3,
Kifbp, Kifc1, Kifc2, Kifc3, Kifc5b, Kin, Kirrel1, Kirrel3, Kiss1r, Kit, Kitl, Kiz, Kl, Klc1, Klc2, Klc3, Klc4, Klf10, Klf11, Klf13, Klf14, Klf15, Klf16, Klf17, Klf2,
Klf3, Klf4, Klf5, Klf7, Klf8, Klf9, Klhdc1, Klhdc10, Klhdc2, Klhdc3, Klhdc4, Klhdc8a, Klhdc8b, Klhdc9, Klhl10, Klhl11, Klhl12, Klhl15, Klhl17, Klhl18, Klhl2, Klhl20, Klhl21, Klhl22, Klhl23,
Klhl24, Klhl25, Klhl26, Klhl28, Klhl29, Klhl3, Klhl30, Klhl31, Klhl32, Klhl34, Klhl35, Klhl36, Klhl38, Klhl40, Klhl42, Klhl5, Klhl6, Klhl7, Klhl8, Klhl9, Klk1, Klk13, Klk14, Klk1b22, Klra1,
Klra5, Klrb1a, Klrb1c, Klrd1, Klrg2, Klrk1, Kmo, Kmt2a, Kmt2b, Kmt2d, Kmt2e, Kmt5a, Kmt5b, Kmt5c, Knl1, Knop1, Knstrn, Kntc1, Kpna1, Kpna2, Kpna3, Kpna4, Kpna6, Kpnb1, Kptn,
Krabd3, Kras, Krcc1, Kremen1, Kremen2, Kri1, Krit1, Krr1, Krt13, Krt14, Krt15, Krt18, Krt222, Krt40, Krt6a, Krt7, Krt75, Krt8, Krt80, Krt83, Krt86, Krtap1-5, Krtap10-25, Krtap16-1, Krtap4-25,
Krtap5-3, Krtcap2, Krtcap3, Krtdap, Ksr1, Ksr2, Kti12, Ktn1, Kxd1, Kyat1, Kyat3, L1cam, L2hgdh, L3hypdh, L3mbtl1, L3mbtl2, L3mbtl3, L3mbtl4, Lacc1, Lactb, Lactb2, Lad1, Lag3, Lage3, Lair1,
Lama1, Lama2, Lama3, Lama4, Lama5, Lamb1, Lamb2, Lamb3, Lamc1, Lamc2, Lamc3, Lamp1, Lamp2, Lamp5, Lamtor1, Lamtor2, Lamtor3, Lamtor4, Lamtor5, Lancl1, Lancl2, Lancl3, Lap3, Laptm4a, Laptm4b,
Laptm5, Large1, Large2, Larp1, Larp1b, Larp4, Larp4b, Larp6, Larp7, Lars1, Lars2, Las1l, Lasp1, Lat, Lat2, Lats1, Lats2, Lax1, Layn, Lbh, Lbhd1, Lbp, Lbr, Lbx1, Lca5,
Lca5l, Lck, Lclat1, Lcmt1, Lcmt2, Lcn12, Lcn2, Lcn6, Lcn9, Lcor, Lcorl, Lcp1, Lcp2, Lctl, Ldaf1, Ldah, Ldb1, Ldb2, Ldb3, Ldha, Ldhal6b, Ldhb, Ldhd, Ldlr, Ldlrad3,
Ldlrad4, Ldlrap1, Lef1, Lefty1, Lefty2, Lekr1, Lemd1, Lemd2, Lemd3, Leng1, Leng8, Leng9, Leo1, Lepr, Leprot, Letm1, Letm2, Letmd1, Lfng, Lgals1, Lgals12, Lgals2, Lgals3, Lgals3bp, Lgals4,
Lgals7, Lgals8, Lgals9, Lgalsl, Lgi2, Lgi3, Lgi4, Lgmn, Lgr4, Lgr5, Lgr6, Lhcgr, Lhfpl2, Lhfpl3, Lhfpl4, Lhfpl5, Lhfpl6, Lhfpl7, Lhpp, Lhx1, Lhx2, Lhx3, Lhx4, Lhx6, Lhx9,
Lias, Liat1, Lif, Lifr, Lig1, Lig3, Lig4, Lilra6, Lilrb4a, Lilrb4b, Lima1, Limch1, Limd1, Limd2, Lime1, Limk1, Limk2, Lims1, Lims2, Lin28a, Lin37, Lin52, Lin54, Lin7b, Lin7c,
Lin9, Lingo1, Lingo2, Lins1, Lipa, Lipe, Lipg, Liph, Lipt1, Lipt2, Litaf, Lix1, Lix1l, Lkaaear1, Llgl1, Llgl2, Llph, Lman1, Lman2, Lman2l, Lmbr1, Lmbr1l, Lmbrd1, Lmbrd2, Lmcd1,
Lmf1, Lmf2, Lmln, Lmna, Lmnb1, Lmnb2, Lmntd1, Lmo1, Lmo2, Lmo4, Lmo7, Lmod1, Lmod3, Lmtk2, Lmtk3, Lmx1a, Lnpep, Lnpk, Lnx1, Lnx2, Lonp1, Lonp2, Lonrf1, Lonrf2, Lonrf3,
Lox, Loxl1, Loxl3, Loxl4, Lpar1, Lpar2, Lpar3, Lpar4, Lpar5, Lpar6, Lpcat1, Lpcat2, Lpcat3, Lpcat4, Lpgat1, Lpin1, Lpin2, Lpin3, Lpl, Lpp, Lpxn, Lrat, Lratd1, Lratd2, Lrba,
Lrch1, Lrch3, Lrch4, Lrfn1, Lrfn2, Lrfn3, Lrfn4, Lrg1, Lrguk, Lrif1, Lrig1, Lrig2, Lrig3, Lrmda, Lrp1, Lrp10, Lrp11, Lrp12, Lrp1b, Lrp2, Lrp2bp, Lrp3, Lrp4, Lrp5, Lrp6,
Lrp8, Lrpap1, Lrpprc, Lrr1, Lrrc1, Lrrc10, Lrrc10b, Lrrc14, Lrrc14b, Lrrc15, Lrrc17, Lrrc18, Lrrc2, Lrrc20, Lrrc23, Lrrc24, Lrrc25, Lrrc27, Lrrc28, Lrrc30, Lrrc31, Lrrc34, Lrrc36, Lrrc3b, Lrrc3c,
Lrrc4, Lrrc40, Lrrc41, Lrrc42, Lrrc45, Lrrc46, Lrrc47, Lrrc49, Lrrc4c, Lrrc51, Lrrc52, Lrrc56, Lrrc57, Lrrc58, Lrrc59, Lrrc61, Lrrc63, Lrrc66, Lrrc69, Lrrc7, Lrrc71, Lrrc73, Lrrc74b, Lrrc75a, Lrrc78,
Lrrc8a, Lrrc8b, Lrrc8c, Lrrc8d, Lrrc8e, Lrrc9, Lrrcc1, Lrrd1, Lrrfip1, Lrrfip2, Lrriq1, Lrriq3, Lrriq4, Lrrk1, Lrrk2, Lrrn2, Lrrn3, Lrrn4cl, Lrrtm2, Lrrtm3, Lrsam1, Lrtm2, Lrwd1, Lsamp, Lsg1,
Lsm1, Lsm10, Lsm11, Lsm12, Lsm14a, Lsm14b, Lsm2, Lsm3, Lsm4, Lsm5, Lsm6, Lsm7, Lsm8, Lsmem1, Lsp1, Lsr, Lss, Lta4h, Ltb, Ltb4r1, Ltb4r2, Ltbp1, Ltbp2, Ltbp4, Ltbr,
Ltc4s, Ltf, Ltk, Ltn1, LTO1, Ltv1, Luc7l, Luc7l2, Luc7l3, Lurap1, Lurap1l, Luzp1, Lxn, Ly6d, Ly6e, Ly6g5b, Ly6g6c, Ly6g6d, Ly6g6f, Ly6h, Ly6k, Ly6m, Ly75, Ly86, Ly9,
Ly96, Lyar, Lyl1, Lyn, Lynx1, Lypd1, Lypd10, Lypd6, Lypd6b, Lypla1, Lypla2, Lyplal1, Lyrm1, Lyrm2, Lyrm4, Lyrm7, Lyrm9, Lyset, Lysmd1, Lysmd2, Lysmd3, Lysmd4, Lyst, Lyz1, Lyz2,
Lyzl4, Lyzl6, Lzic, Lztfl1, Lztr1, Lzts1, Lzts2, Lzts3, M1ap, M6pr, Mab21l2, Mab21l3, Macf1, Macir, Maco1, Macrod1, Macrod2, Macroh2a1, Mad1l1, Mad2l1, Mad2l1bp, Mad2l2, Madcam1, Madd, Maea,
Mael, Maf, Maf1, Mafa, Mafb, Maff, Mafg, Mafk, Mageb16, Mageb3, Maged1, Maged2, Magi1, Magi2, Magi3, Magoh, Magohb, Magt1, Maip1, Majin, Mak16, Mal, Mall, Malsu1, Malt1,
Mamdc4, Maml1, Maml2, Maml3, Mamld1, Mamstr, Man1a, Man1a2, Man1b1, Man1c1, Man2a1, Man2a2, Man2b1, Man2b2, Man2c1, Manba, Manbal, Manea, Maneal, Manf, Maoa, Map10, Map1a, Map1b, Map1lc3a,
Map1lc3b, Map1s, Map2, Map2k1, Map2k2, Map2k3, Map2k4, Map2k5, Map2k6, Map2k7, Map3k1, Map3k10, Map3k11, Map3k12, Map3k14, Map3k15, Map3k2, Map3k20, Map3k21, Map3k3, Map3k4, Map3k5, Map3k6, Map3k7, Map3k7cl,
Map3k8, Map3k9, Map4, Map4k1, Map4k2, Map4k3, Map4k4, Map4k5, Map6, Map6d1, Map7, Map7d1, Map7d2, Map9, Mapda, Mapk1, Mapk10, Mapk11, Mapk12, Mapk14, Mapk15, Mapk1ip1, Mapk1ip1l, Mapk3, Mapk4,
Mapk6, Mapk7, Mapk8, Mapk8ip1, Mapk8ip2, Mapk8ip3, Mapk9, Mapkap1, Mapkapk2, Mapkapk3, Mapkapk5, Mapkbp1, Mapre1, Mapre2, Mapre3, Mapt, Marchf10, Marchf11, Marchf2, Marchf3, Marchf4, Marchf5, Marchf6, Marchf7, Marchf8,
Marchf9, Marcks, Marcksl1, Marf1, Mark1, Mark2, Mark3, Mark4, Mars1, Mars2, Marveld1, Marveld2, Mas1, Maskbp3, Mast1, Mast2, Mast3, Mast4, Mastl, Mat2a, Mat2b, Matcap1, Matk, Matn2, Matn3,
Matn4, Matr3, Mau2, Mavs, Max, Mb21d2, Mbd2, Mbd3, Mbd4, Mbd5, Mbd6, Mbip, Mblac1, Mblac2, Mbnl1, Mbnl2, Mbnl3, Mboat1, Mboat2, Mboat7, Mbp, Mbtd1, Mbtps1, Mbtps2, Mc1r,
Mc5r, Mcam, Mcat, Mcc, Mccc1, Mccc2, Mcee, Mcemp1, Mcf2, Mcf2l, Mcfd2, Mcidas, Mcl1, Mcm10, Mcm2, Mcm3, Mcm3ap, Mcm4, Mcm6, Mcm7, Mcm8, Mcmbp, Mcmdc2, Mcoln1, Mcoln3,
Mcph1, Mcpt8, Mcrip1, Mcrip2, Mcrs1, Mctp1, Mctp2, Mcts1, Mcts2, Mcu, Mcub, Mcur1, Mdc1, Mdfi, Mdfic, Mdga1, Mdga2, Mdh1, Mdh1b, Mdh2, Mdk, Mdm2, Mdm4, Mdn1, Mdp1,
Me1, Me2, Me3, Mea1, Meaf6, Meak7, Mecom, Mecp2, Mecr, Med1, Med10, Med11, Med12, Med12l, Med13, Med13l, Med14, Med15, Med16, Med17, Med18, Med19, Med20, Med21, Med22,
Med24, Med25, Med26, Med27, Med28, Med29, Med30, Med31, Med4, Med6, Med7, Med8, Med9, Medag, Mef2a, Mef2b, Mef2c, Mef2d, Megf11, Megf8, Megf9, Mei1, Mei4, Meig1, Meiob,
Meioc, Meiosin, Meis1, Meis2, Meis3, Melk, Meltf, Memo1, Men1, Meox1, Mepce, Mertk, Mesd, Mest, Met, Metap1, Metap1d, Metap2, Methig1, Metrn, Metrnl, Mettl1, Mettl13, Mettl14, Mettl15,
Mettl16, Mettl17, Mettl18, Mettl2, Mettl21a, Mettl22, Mettl23, Mettl24, Mettl25, Mettl25b, Mettl26, Mettl27, Mettl28, Mettl3, Mettl4, Mettl5, Mettl6, Mettl8, Mettl9, Mex3a, Mex3b, Mex3c, Mex3d, Mfap1a, Mfap1b,
Mfap2, Mfap3, Mfap3l, Mfap5, Mff, Mfge8, Mfhas1, Mfn1, Mfn2, Mfng, Mfsd1, Mfsd11, Mfsd12, Mfsd2a, Mfsd2b, Mfsd6, Mfsd6l, Mfsd8, Mga, Mgarp, Mgat1, Mgat2, Mgat3, Mgat4a, Mgat4b,
Mgat4c, Mgat4f, Mgat5, Mgat5b, Mgl2, Mgll, Mgme1, Mgmt, Mgp, Mgrn1, Mgst1, Mgst2, Mgst3, Mia2, Mia3, Mib1, Mib2, Mical1, Mical2, Mical3, Micall1, Micall2, Micos10, Micos13, Micu1,
Micu2, Micu3, Mid1, Mid1ip1, Mid2, Mideas, Midn, Mief1, Mief2, Mien1, Mier1, Mier2, Mier3, Mif, Mif4gd, Miga1, Miga2, Miip, Milr1, Mims1, Mims2, Mindy1, Mindy2, Mindy3, Mindy4,
Mink1, Minpp1, Mios, Mipep, Mipol1, Mis12, Mis18a, Mis18bp1, Misfa, Misp, Misp3, Mitd1, Mitf, Mix23, Mixl1, Mki67, Mkks, Mkln1, Mknk1, Mknk2, Mkrn1, Mkrn2, Mkrn3, Mks1, Mkx,
Mlana, Mlec, Mlf1, Mlf2, Mlh1, Mlh3, Mlip, Mlkl, Mllt1, Mllt10, Mllt11, Mllt3, Mllt6, Mlph, Mlst8, Mlx, Mlxip, Mlxipl, Mlycd, Mmaa, Mmab, Mmachc, Mmadhc, Mmd, Mme,
Mmel1, Mmgt1, Mmgt2, Mmp11, Mmp13, Mmp14, Mmp15, Mmp16, Mmp17, Mmp19, Mmp2, Mmp23, Mmp28, Mmp8, Mmp9, Mms19, Mms22l, Mmut, Mn1, Mnat1, Mnd1, Mndal, Mnmip1, Mns1, Mnt,
Mnx1, Moap1, Mob1a, Mob1b, Mob2, Mob3a, Mob3b, Mob3c, Mob4, Mocos, Mocs1, Mocs2, Mocs3, Mogat1, Mogs, Mok, Mon1a, Mon1b, Mon2, Morc2a, Morc2b, Morc3, Morc4, Morf4l1, Morf4l2,
Morn1, Morn2, Morn3, Morn4, Morn5, Mosmo, Mospd1, Mospd2, Mospd3, Mov10, Mov10l1, Moxd1, Moxd2, Mpc1, Mpc2, Mpdu1, Mpdz, Mpg, Mphosph10, Mphosph6, Mphosph8, Mphosph9, Mpi, Mplkip, Mpnd,
Mpo, Mpp1, Mpp2, Mpp3, Mpp4, Mpp7, Mppe1, Mpped2, Mprip, Mpst, Mpv17, Mpv17l, Mpv17l2, Mpz, Mpzl1, Mpzl2, Mpzl3, Mr1, Mrc1, Mrc2, Mre11a, Mreg, Mrfap1, Mrgbp, Mrgpra6,
Mrgpra9, Mrgpre, Mrgprf, Mrgprg, Mri1, Mrm1, Mrm2, Mrm3, Mrnip, Mro, Mroh1, Mroh5, Mroh7, Mroh8, Mrpl1, Mrpl10, Mrpl11, Mrpl12, Mrpl13, Mrpl14, Mrpl15, Mrpl16, Mrpl17, Mrpl18, Mrpl19,
Mrpl2, Mrpl20, Mrpl21, Mrpl22, Mrpl23, Mrpl24, Mrpl27, Mrpl28, Mrpl3, Mrpl30, Mrpl32, Mrpl33, Mrpl34, Mrpl35, Mrpl36, Mrpl37, Mrpl38, Mrpl39, Mrpl40, Mrpl41, Mrpl42, Mrpl43, Mrpl44, Mrpl45, Mrpl46,
Mrpl47, Mrpl48, Mrpl49, Mrpl50, Mrpl51, Mrpl52, Mrpl53, Mrpl54, Mrpl55, Mrpl57, Mrpl58, Mrpl9, Mrps10, Mrps11, Mrps12, Mrps14, Mrps15, Mrps16, Mrps17, Mrps18a, Mrps18b, Mrps18c, Mrps2, Mrps21, Mrps22,
Mrps23, Mrps24, Mrps25, Mrps26, Mrps27, Mrps28, Mrps30, Mrps31, Mrps33, Mrps34, Mrps35, Mrps5, Mrps6, Mrps7, Mrps9, Mrrf, Mrs2, Mrtfa, Mrtfb, Mrto4, Ms4a13, Ms4a14, Ms4a19, Ms4a4b, Ms4a6b,
Ms4a7, Msantd1, Msantd2, Msantd3, Msc, Msh2, Msh3, Msh4, Msh5, Msh6, Msi1, Msi2, Msl1, Msl2, Msl3, Msl3l2, Msln, Msmo1, Msn, Msrb1, Msrb2, Msrb3, Mst1, Mst1r, Msto1,
Msx1, Msx3, Mt-Cyb, Mt1, Mt2, Mta1, Mta2, Mta3, Mtap, Mtarc1, Mtarc2, Mtbp, Mtch1, Mtch2, Mtcl1, Mtcl2, Mtcl3, Mtco1, Mtco2, Mtcp1, Mtdh, Mterf1a, Mterf1b, Mterf2, Mterf3,
Mterf4, Mtf1, Mtf2, Mtfmt, Mtfp1, Mtfr1, Mtfr1l, Mtfr2, Mtg1, Mtg2, Mthfd1, Mthfd1l, Mthfd2, Mthfd2l, Mthfr, Mthfs, Mthfsd, Mthfsl, Mtif2, Mtif3, Mtln, Mtm1, Mtmr1, Mtmr10, Mtmr11,
Mtmr12, Mtmr14, Mtmr2, Mtmr3, Mtmr4, Mtmr6, Mtmr7, Mtmr9, Mtnap1, Mtnd1, Mtnd2, Mtnd5, Mtnd6, Mtnr1a, Mto1, Mtor, Mtpap, Mtpn, Mtr, Mtres1, Mtrex, Mtrf1, Mtrf1l, Mtrr, Mtss1,
Mtss2, Mttp, Mturn, Mtus1, Mtus2, Mtx1, Mtx2, Mtx3, Muc1, Muc13, Muc15, Muc2, Muc20, Muc4, Mul1, Mus81, Musk, Mustn1, Mutyh, Mvb12a, Mvb12b, Mvd, Mvk, Mvp, Mx1,
Mx2, Mxd1, Mxd3, Mxd4, Mxi1, Mxra7, Mxra8, Myadm, Myadml2, Myb, Mybbp1a, Mybl2, Myc, Mycbp, Mycbp2, Mycl, Mycn, Myd88, Mydgf, Myef2, Myg1, Myh1, Myh10, Myh11, Myh14,
Myh7, Myh7b, Myh8, Myh9, Myl1, Myl10, Myl12a, Myl12b, Myl4, Myl6, Myl6b, Myl7, Myl9, Mylip, Mylk, Mylk3, Mylpf, Mymk, Mymx, Mynn, Myo10, Myo15a, Myo15b, Myo18a, Myo19,
Myo1b, Myo1c, Myo1d, Myo1e, Myo1f, Myo1g, Myo1h, Myo3a, Myo3b, Myo5a, Myo5b, Myo6, Myo7a, Myo9a, Myo9b, Myocd, Myof, Myom2, Myom3, Myorg, Myot, Mypop, Myrf, Myrip, Mysm1,
Myt1, Myzap, Mzf1, Mzt1, Mzt2, N4bp1, N4bp2, N4bp2l1, N4bp2l2, N4bp3, Naa10, Naa11, Naa12, Naa15, Naa16, Naa20, Naa25, Naa30, Naa35, Naa38, Naa40, Naa50, Naa60, Naa80, Naaa,
Nab1, Nab2, Nabp1, Nabp2, Nacad, Nacc1, Nacc2, Nadk, Nadk2, Nadsyn1, Nae1, Naf1, Naga, Nagk, Naglu, Nagpa, Nags, Naip2, Naip5, Nampt, Nanog, Nanos1, Nanos3, Nanp, Nans,
Nap1l1, Nap1l2, Nap1l3, Nap1l4, Nap1l5, Napa, Napb, Napepld, Napg, Naprt, Napsa, Narf, Nars1, Nars2, Nasp, Nat10, Nat2, Nat8f1, Nat8f2, Nat8f4, Nat8l, Nat9, Natd1, Nav1, Nav2,
Nav3, Naxd, Naxe, Nbas, Nbdy, Nbea, Nbeal1, Nbeal2, Nbl1, Nbn, Nbr1, Ncald, Ncam1, Ncam2, Ncan, Ncapd2, Ncapg, Ncapg2, Ncaph, Ncaph2, Ncbp1, Ncbp2, Ncbp2as2, Ncbp3, Nccrp1,
Ncdn, Nceh1, Ncf1, Ncf2, Ncf4, Nck1, Nck2, Nckap1, Nckap1l, Nckap5, Nckap5l, Nckipsd, Ncln, Ncmap, Ncoa1, Ncoa2, Ncoa4, Ncoa5, Ncoa6, Ncoa7, Ncor2, Ncr1, Ncs1, Ncstn, Ndc1,
Ndc80, Nde1, Ndel1, Ndfip1, Ndfip2, Ndnf, Ndor1, Ndrg1, Ndrg2, Ndrg3, Ndrg4, Ndst1, Ndst3, Ndufa1, Ndufa10, Ndufa11, Ndufa12, Ndufa13, Ndufa2, Ndufa3, Ndufa5, Ndufa6, Ndufa7, Ndufa8, Ndufa9,
Ndufab1, Ndufaf1, Ndufaf2, Ndufaf3, Ndufaf4, Ndufaf5, Ndufaf6, Ndufaf7, Ndufaf8, Ndufb10, Ndufb11, Ndufb11b, Ndufb2, Ndufb3, Ndufb4, Ndufb5, Ndufb6, Ndufb7, Ndufb8, Ndufb9, Ndufc1, Ndufc2, Ndufs1, Ndufs2, Ndufs3,
Ndufs4, Ndufs5, Ndufs6, Ndufs7, Ndufs8, Ndufv1, Ndufv2, Ndufv3, Neb, Nebl, Necab1, Necab2, Necab3, Necap1, Necap2, Nectin1, Nectin2, Nectin3, Nedd1, Nedd4, Nedd4l, Nedd8, Nedd9, Nefh, Nefl,
Nefm, Negr1, Neil1, Neil2, Neil3, Nek1, Nek11, Nek2, Nek3, Nek4, Nek5, Nek6, Nek7, Nek8, Nek9, Nelfa, Nelfb, Nelfcd, Nelfe, Nell1, Nell2, Nemf, Nemp1, Nemp2, Nes,
Net1, Neto1, Neu1, Neu3, Neurl1a, Neurl1b, Neurl2, Neurl3, Neurl4, Neurod1, Neurod4, Nexn, Nf1, Nf2, Nfam1, Nfasc, Nfat5, Nfatc2, Nfatc2ip, Nfatc3, Nfatc4, Nfe2l1, Nfe2l2, Nfe2l3, Nfia,
Nfib, Nfic, Nfil3, Nfix, Nfkb1, Nfkb2, Nfkbia, Nfkbib, Nfkbid, Nfkbie, Nfkbil1, Nfkbiz, Nfrkb, Nfs1, Nfu1, Nfx1, Nfxl1, Nfya, Nfyb, Nfyc, Ngb, Ngdn, Ngef, Ngly1, Ngrn,
Nhej1, Nherf1, Nherf2, Nhlrc1, Nhlrc2, Nhlrc3, Nhp2, Nhs, Nhsl1, Niban1, Niban2, Niban3, Nicn1, Nicol1, Nid2, Nif3l1, Nifk, Nim1k, Nin, Ninj1, Ninj2, Ninl, Nip7, Nipa2, Nipal1,
Nipal2, Nipal3, Nipbl, Nipsnap1, Nipsnap2, Nipsnap3a, Nipsnap3b, Nisch, Nit1, Nit2, Nkain1, Nkain4, Nkap, Nkapd1, Nkapl, Nkd1, Nkd2, Nkg7, Nkiras1, Nkiras2, Nkrf, Nktr, Nkx1-1, Nkx1-2, Nkx2-2,
Nkx2-3, Nkx3-1, Nkx3-2, Nkx6-1, Nkx6-2, Nle1, Nlgn1, Nlgn2, Nlgn3, Nlk, Nln, Nlrc3, Nlrc4, Nlrc5, Nlrp12, Nlrp1a, Nlrp1b, Nlrp3, Nlrp4a, Nlrp4b, Nlrp4c, Nlrx1, Nmb, Nmbr, Nmd3,
Nme1, Nme2, Nme3, Nme4, Nme5, Nme6, Nme7, Nme9, Nmi, Nmnat1, Nmnat2, Nmnat3, Nmral1, Nmrk1, Nmt1, Nmt2, Nmu, Nnat, Nnmt, Nnt, Noa1, Noazfp, Nob1, Noc2l, Noc3l,
Noc4l, Noct, Nod1, Nod2, Nog, Nol10, Nol11, Nol12, Nol3, Nol4, Nol4l, Nol6, Nol7, Nol8, Nol9, Nolc1, Nom1, Nomo1, Nono, Nop10, Nop14, Nop16, Nop2, Nop53, Nop56,
Nop58, Nop9, Nopchap1, Nos1, Nos1ap, Nos2, Nosip, Notch1, Notch3, Notch4, Notum, Nova1, Nova2, Nox4, Noxo1, Npas1, Npas2, Npas4, Npat, Npb, Npbwr1, Npc1, Npc2, Npcd, Npdc1,
Npepl1, Npepps, Npff, Nphp1, Nphp3, Nphp4, Npl, Nploc4, Npm1, Npm3, Npnt, Nppb, Nppc, Npr1, Npr2, Npr3, Nprl2, Nprl3, Nptn, Nptx1, Nptx2, Nptxr, Npy2r, Npy4r, Nqo1,
Nqo2, Nr0b1, Nr1d1, Nr1d2, Nr1h2, Nr1h3, Nr1i3, Nr2c1, Nr2c2, Nr2c2ap, Nr2e1, Nr2e3, Nr2f1, Nr2f2, Nr2f6, Nr3c2, Nr4a1, Nr4a2, Nr4a3, Nr5a1, Nr5a2, Nr6a1, Nradd, Nrarp, Nras,
Nrbf2, Nrbp1, Nrbp2, Nrcam, Nrdc, Nrde2, Nrep, Nrf1, Nrg1, Nrg2, Nrg3, Nrg4, Nrgn, Nrip1, Nrip3, Nrk, Nrl, Nrm, Nrn1l, Nrp1, Nrp2, Nrros, Nrsn1, Nrtn, Nrxn1,
Nrxn2, Nrxn3, Nsa2, Nsd1, Nsd2, Nsd3, Nsdhl, Nsf, Nsfl1c, Nsg1, Nsg2, Nsl1, Nsmaf, Nsmce1, Nsmce2, Nsmce3, Nsmce4a, Nsmf, Nsrp1, Nsun2, Nsun3, Nsun4, Nsun5, Nsun6, Nsun7,
Nt5c, Nt5c2, Nt5c3, Nt5c3b, Nt5dc1, Nt5dc3, Nt5e, Nt5el, Nt5m, Ntan1, Ntaq1, Ntf5, Nthl1, Ntm, Ntmt1, Ntn1, Ntn3, Ntn4, Ntn5, Ntng1, Ntng2, Ntpcr, Ntrk1, Ntrk2, Ntrk3,
Nuak1, Nuak2, Nub1, Nubp1, Nubp2, Nubpl, Nucb1, Nucb2, Nucks1, Nucleolin, Nudc, Nudcd1, Nudcd2, Nudcd3, Nudt1, Nudt12, Nudt13, Nudt14, Nudt16, Nudt16l1, Nudt17, Nudt18, Nudt19, Nudt2, Nudt21,
Nudt22, Nudt3, Nudt4, Nudt5, Nudt6, Nudt7, Nudt8, Nudt9, Nuf2, Nufip1, Nufip2, Nuggc, Numb, Numbl, Nup107, Nup133, Nup153, Nup155, Nup188, Nup205, Nup210, Nup214, Nup35, Nup37, Nup42,
Nup43, Nup50, Nup54, Nup58, Nup62cl, Nup85, Nup88, Nup93, Nupr1, Nupr2, Nus1, Nusap1, Nutf2, Nutm1, Nutm2, Nvl, Nwd1, Nxf1, Nxf2, Nxn, Nxnl2, Nxpe2, Nxpe3, Nxpe5, Nxph1,
Nxph3, Nxph4, Nxt1, Nxt2, Nyap1, Oacyl, Oaf, Oard1, Oas1a, Oas1b, Oas1c, Oas1g, Oas2, Oas3, Oasl1, Oasl2, Oat, Oaz1, Oaz2, Obi1, Obsl1, Ocel1, Ociad1, Ociad2, Ocln,
Ocrl, Odad1, Odad2, Odad3, Odad4, Odc1, Odf2, Odf2l, Odr4, Ofcc1, Ofd1, Oga, Ogdh, Ogdhl, Ogfod1, Ogfod2, Ogfod3, Ogfr, Ogfrl1, Ogg1, Ogn, Ogt, Oip5, Oit3, Ola1,
Olfm1, Olfm3, Olfml2a, Olfml2b, Olfml3, Olig1, Olig2, Olig3, Oma1, Omd, Omg, Omp, Onecut1, Onecut2, Onecut3, Ooep, Oosp1, Opa1, Opa3, Opcml, Oplah, Opn1sw, Opn3, Oprd1, Oprk1,
Optc, Optn, Or10aa1, Or10ad1b, Or10ak8, Or10am5, Or10p22, Or12j3, Or13a18, Or13c7d, Or14j9, Or2d3b, Or2l13b, Or2t47, Or2v2, Or4a47, Or4c12, Or4c35, Or51b4, Or52d1, Or52n4, Or6b13, Or6y1, Or7a41, Orai1,
Orai2, Orai3, Orc1, Orc2, Orc3, Orc4, Orc5, Orc6, Orm1, Orm2, Orm3, Ormdl1, Ormdl2, Ormdl3, Os9, Osbp, Osbp2, Osbpl10, Osbpl11, Osbpl1a, Osbpl2, Osbpl3, Osbpl5, Osbpl6, Osbpl7,
Osbpl8, Osbpl9, Oscp1, Oser1, Osgep, Osgepl1, Osgin1, Osgin2, Osmr, Osr1, Osr2, Ost4, Ostc, Ostf1, Ostm1, Otoa, Otop1, Otop2, Otor, Otos, Otp, Otub1, Otub2, Otud1, Otud3,
Otud4, Otud5, Otud6a, Otud6b, Otud7a, Otud7b, Otulin, Otulinl, Otx1, Ovca2, Ovol1, Ovol2, Oxa1l, Oxct1, Oxct2b, Oxld1, Oxnad1, Oxr1, Oxsm, Oxsr1, Oxtr, P2rx1, P2rx2, P2rx3, P2rx4,
P2rx5, P2rx6, P2rx7, P2ry1, P2ry10, P2ry13, P2ry14, P2ry2, P2ry6, P3h1, P3h2, P3h4, P4ha1, P4ha2, P4ha3, P4hb, P4htm, Pa2g4, Pabir1, Pabir2, Pabpc1, Pabpc1l, Pabpc2, Pabpc4, Pabpc5,
Pabpc6, Pabpn1, Pacc1, Pacrg, Pacrgl, Pacs1, Pacs2, Pacsin1, Pacsin2, Pacsin3, Padi4, Padi6, Paf1, Pafah1b1, Pafah1b2, Pafah1b3, Pafah2, Pag1, Pagr1a, Pagr1b, Paics, Paip1, Paip2, Paip2b, Pak1,
Pak1ip1, Pak2, Pak3, Pak4, Pak6, Pakap, Palb2, Pald1, Palld, Palm, Palm3, Palmd, Pals1, Pals2, Pam, Pam16, Pan2, Pan3, Pank1, Pank2, Pank3, Pank4, Panx1, Panx2, Paox,
Papln, Papola, Papolb, Papolg, Pappa, Papss1, Paqr3, Paqr4, Paqr5, Paqr6, Paqr7, Paqr8, Paqr9, Pard3, Pard3b, Pard6a, Pard6b, Parg, Park7, Parl, Parm1, Parn, Parp10, Parp11, Parp12,
Parp14, Parp2, Parp3, Parp4, Parp6, Parp8, Parp9, Parpbp, Pars2, Parva, Parvb, Parvg, Pask, Pate2, Patj, Patl1, Patz1, Pawr, Pax2, Pax5, Pax6, Paxbp1, Paxip1, Paxx, Pbdc1,
Pbk, Pbld1, Pbld2, Pbrm1, Pbx1, Pbx2, Pbx3, Pbx4, Pbxip1, Pcbd1, Pcbd2, Pcbp1, Pcbp2, Pcbp3, Pcbp4, Pcca, Pccb, Pcdh1, Pcdh10, Pcdh11x, Pcdh15, Pcdh17, Pcdh18, Pcdh19, Pcdh7,
Pcdh8, Pcdh9, Pcdhac1, Pcdhac2, Pcdhb1, Pcdhb16, Pcdhb2, Pcdhga1, Pcdhga11, Pcdhga12, Pcdhga4, Pcdhga6, Pcdhga8, Pcdhga9, Pcdhgb2, Pcdhgb4, Pcdhgb5, Pcdhgb6, Pcdhgb7, Pcdhgc3, Pcdhgc4, Pced1a, Pced1b, Pcf11, Pcgf1,
Pcgf2, Pcgf3, Pcgf5, Pcgf6, Pcid2, Pcif1, Pck2, Pclaf, Pclo, Pcm1, Pcmt1, Pcmtd1, Pcmtd2, Pcna, Pcnp, Pcnt, Pcnx1, Pcnx2, Pcnx3, Pcnx4, Pcolce, Pcolce2, Pcp4, Pcsk1, Pcsk2,
Pcsk4, Pcsk6, Pcsk7, Pcsk9, Pctp, Pcx, Pcyox1, Pcyox1l, Pcyt1a, Pcyt1b, Pcyt2, Pdap1, Pdcd10, Pdcd11, Pdcd2, Pdcd2l, Pdcd4, Pdcd5, Pdcd6, Pdcd6ip, Pdcd7, Pdcl, Pdcl2, Pdcl3, Pde10a,
Pde11a, Pde12, Pde1a, Pde1b, Pde1c, Pde3b, Pde4a, Pde4b, Pde4c, Pde4d, Pde4dip, Pde5a, Pde6c, Pde6d, Pde7a, Pde7b, Pde8a, Pde8b, Pde9a, Pdf, Pdgfa, Pdgfb, Pdgfc, Pdgfd, Pdgfra
